Organism: Sus scrofa
Source: Gene Ontology annotations
Aspect: molecular function
Evidence codes: IBA biological aspect of ancestor; IEA electronic annotation

Genes annotated directly (2):
- POMT2 (protein O-mannosyltransferase 2): enables, IEA; IBA
- POMT1 (protein O-mannosyltransferase 1): contributes to, IEA | enables, IEA; IBA

Genes annotated directly: enables, IEA (5):
TMTC1 TMEM260 TMTC4 TMTC3 TMTC2

GO term: dolichyl-phosphate-mannose-protein mannosyltransferase activity
Catalysis of the reaction: dolichyl phosphate D-mannose + protein = dolichyl phosphate + O-D-mannosylprotein.
Identifier: GO:0004169
Synonyms: dolichyl-phosphate-mannose-protein O-mannosyltransferase activity; protein O-mannosyltransferase activity
Parent terms: is a mannosyltransferase activity; is a catalytic activity, acting on a protein
